Term: laryngeal cancer cell
Species: Homo sapiens
Database: TISSUES (Jensen lab), knowledge channel; confidence from 1 to 5
Description: Cancer or tumor cell of the larynx or any of its parts: the glottis, epiglottis, laryngeal cartilages, laryngeal muscles, and vocal cords.
Identifier: BTO:0001625
Child terms with annotated genes: laryngeal squamous cell carcinoma cell (3)
Aspect: BrendaTissueOBO

Genes annotated directly (3):
- CDH26 (cadherin 26): confidence 4, UniProtKB-RC
- TAF1 (TATA-box binding protein associated factor 1): confidence 4, UniProtKB-RC
- MYCT1 (MYC target 1): confidence 4, UniProtKB-RC
